# WDR5 (WD repeat domain 5)

Organism: Homo sapiens
Source: ChIP-Atlas target genes
Method: ChIP-seq peaks within 1 kb of the transcription start site, averaged over public experiments; at most 1,000 genes are listed

Genes ranked by mean peak score (1000):
RPL5 EIF4G3 CSNK1D EEF2 RPL11 RPS3 PUM1 RPL17-C18orf32 RPL17 RPL6 SNRPB RPL37A RNPS1 RPL23 RPS15A RPL9 LIAS NKIRAS1 RPL34 RPL15 RPL35A DRC9 RPS3A RPL31 RPS15
NACA RPL29 RPL32 RNF220 RPS10-NUDT3 RPS10 RPS24 RPL13 DDX39B SERBP1 COMMD1 CCT4 RPS7 RPL24 SF3B3 COG4 RPL7 VPS52 RPS18 RPL35 ARPC5L RDH10 RPL27 RPL36 RPS14
EEF1G RPS6 RPL8 RPL26 YWHAE RPL7A MED22 RPL38 PRRC2A RPL10A RPL37 SPHK2 E2F3 CCT7 RPL18 PPP2R2A RPS4X RPS8 THAP9 SEC31A RPS2 ZBTB37 EIF3D RPL12 LRSAM1
RPL3 RPL39 RPL41 AKIRIN2 PRADC1 RACK1 RPL36A-HNRNPH2 RPL36A BTK GLO1 BRD2 TXN EIF4G1 CSNK1E PRRC2B USP39 C2orf68 DPY30 NF1 STMP1 GTF3C4 DDX31 IQCH AAGAB GET4
DFFA ARK2N ZNF621 NUP155 REXO4 TUSC3 LAMP1 MRPL48 SBK1 HMGN1 FAM228B SF3B6 GET1 CDC7 MTRNR2L2 ACAP2 ZNF768 ERCC6L AASDH ZNF326 BCL2L1 FAF1 DEPDC5 PYGL UBE2I
DDX3X ERCC4 MTRNR2L8 TIAM1 LOC150051 RFC1 WASHC2C TMEM68 TGS1 LUC7L2 FBXO5 POLR1D LNX2 RALGAPB EXO1 ST6GALNAC6 FMC1-LUC7L2 FMC1 WASHC2A ZMYM1 HEXA SPATC1L DHX40 KHDC4 SQSTM1
MGAT4B DTNB ABCB6 AGPS PPP2R5C KHSRP UBE2Q1 UBA5 ACAD11 ZNF84 MTMR4 IPO9 AP5Z1 SREBF1 RITA1 DDX54 ZNF18 ENAH DARS2 CENPL RAB5B RNF130 TAF7 DNM2 EVI5L
RAD51D CLCN7 SLX1B SLX1A BOLA2B BOLA2 KDM3A RPS4Y1 TOM1L2 DRC3 NLK STK11IP OSBP AMDHD2 EIF2AK3 SNRPE HDAC2 PRPF38B BOLA2-SMG1P6 INAFM2 ELK4 RFX1 SLC25A25 NAIF1 SP2
TASOR CKMT1A AGPAT5 FBH1 ANKRD16 ZNF143 RUBCN HNRNPL GATAD2A OIP5 NUSAP1 CKMT1B UQCC3 LBHD1 TDRKH FEM1B AIP ZCCHC7 ZNF687 ATXN2 LRCH4 FBXO24 TEPSIN NDUFAF8 UTP11
SPOP SP1 TM7SF3 HBS1L C19orf48P ATL3 VPS50 HEPACAM2 EIF2D DCAF7 HBP1 TIMCC HLTF MARCHF8 KDM4B KAT5 SIN3A TRMO SUMF1 SZRD1 CBX6 ZSWIM3 ACOT8 AK2 NAGPA
NFE2L1 CIC PVR MEPCE TMEM60 PHTF2 TRAPPC3 FLAD1 CDIP1 NADK2 TACO1 KIF1C INCA1 ANKHD1-EIF4EBP3 ANKHD1 SRSF1 ARFGAP3 XKR9 LACTB2 BPGM TCERG1 TCF3 KPNA2 E2F2 INTS13
FGFR1OP2 FEM1A STT3A STIP1 CHD1 MAP7D1 ZNF585A TCOF1 EXD1 CHP1 SLC38A1 NUMBL KCTD2 ATP5PD VPS29 RAD9B BICRA FMNL3 AP2S1 ZCWPW1 YJU2 ARRDC4 TMEM160 GCDH PRKACA
H2AZ2 HPS5 GTF2H1 G3BP1 SLC16A1 SPSB3 IGF2R KANSL1 WARS2 NUF2 E2F6 UGP2 SEH1L SNX15 MAF1 TK2 FAM133B SPNS1 HACE1 NR2C2 VIPAS39 AHSA1 KCTD5 BCAS3 RBL1
WDR36 FRYL CHCHD3 DDX49 COPE FRMD5 SMG7 RAD9A ATP5F1B TRAF2 PSME3 PRPF39 TMEM94 RRP1B HSF2BP NOC3L EPB41L5 MAP3K3 NUP205 RDH11 ABHD2 RAB4A BLOC1S1 MLH1 EPM2AIP1
CGGBP1 ACBD3 JPT1 ATG4C PNP PSTK KATNB1 TSR3 GNPTG ANKRD40 DDX19B KAT7 TEX2 UNK RHBDD1 TOMM40 CLTC PABPN1 MTRFR MCOLN1 GTF3C5 MPV17L2 ZNF654 STK25 TOM1
ING4 ZWILCH RPL4 NPM1 CFAP20 C10orf143 DMKN COA6 ZSWIM4 FBXW11 ENSA COQ8A SURF4 TTC13 DCTN4 KLHL12 PHF20 CREBRF KAT6B PHB2 EIF3B CDC16 RCBTB1 BOD1 SCYL3
RBM42 PRMT1 HDAC4 TFDP2 CEP162 CENPA UBE3B GATB ANKRD39 RAB11B OGDH DHX9 BRMS1L ZNF507 TRIM45 ZNF280D ISY1-RAB43 ISY1 VTA1 PLAG1 NMBR CHCHD7 CEP131 PWWP2A EIF4H
MFSD1 GLRX2 ITGB3BP EFCAB7 LMTK2 DNAJB12 ZSCAN30 ARMC5 PSMD11 CCDC91 FAM227B DTWD1 SECISBP2 NEURL2 CTSA SHPK CTNS GRK6 GGPS1 ARID4B TRIM44 SFSWAP PRR3 GNL1 SHC1
CKS1B COPS7B GOLGA3 LRRC37A3 ATP6V0D1 FAM117A DDX23 HNRNPUL1 AP2A1 WDR81 ZNF473 VRK3 LINC02210-CRHR1 POGK ALKBH7 MLLT1 MATR3 ZC3H10 EIF4A1 RGPD2 RGPD1 SMIM26 NFATC2IP ZC3H6 SNRPA
PAIP2B ACTMAP KCNJ8 RMND1 DCPH1 HEMK2 HDGFL2 MED23 RIMOC1 CTU1 MED20 BYSL MTR CDK5RAP3 ANKRD17 SOD2 RUVBL1 HNRNPC MRPL44 SPATA2 DGCR8 CYTH2 OLA1 PFKFB3 SOCS2
SPAG7 RRAGC SMIM7 NUDCD3 JUP DHDDS LCOR CALCOCO1 EIF3M GBA1 TBCB POLR2I NUP58 PPM1B HNRNPA0 RPUSD4 SIRAL1 SIRT2 NFKBIB GABPB1 ATG14 SLC35A5 ATG3 TRAF7 TMEM38A
DCAF15 TUBB4B PIN1 LRRC45 CENPX RARS2 ORC3 TIGD1 EIF4E2 HEXIM2 PODNL1 COMMD4 POLR2J3 SLC25A42 UBC RAD51AP1 FERRY3 ARL17B ARL17A TSEN15 MTHFR CLCN6 ZBTB18 EVI5 MCM3
VMA12 POLDIP2 ENDOV STAT3 AKAP12 SLBP SLC7A5 C2orf42 UCKL1 YWHAQ DCAKD INTS11 CPTP PCMTD2 ESR2 SLC35B1 PRKCE FOXD2 PPP1R9B DCUN1D4 KPNB1 SFT2D2 CACYBP NME1-NME2 NME1
PTBP1 LTV1 ELMO2 METTL23 JMJD6 MTOR RPA2 SLC39A7 RXRB GLRX5 TMED1 HNRNPA1 CBX5 LCA5 SLC25A19 DPP8 SYNRG NUP214 COPS7A BAX EDF1 ARNT2 PTPRS RALGDS ZFAND2A
CYLD LMAN2 PCBP2 PAN2 NGRN ATP6V0A2 METTL13 TCF19 INTS2 CCHCR1 COPZ1 TRIM35 PTK2B HAGH FAHD1 VPS25 SKA2 PRR11 RBBP5 PDP1 ITFG2 SEC11A MRPL21 IGHMBP2 SLC39A13
ACBD6 RANBP6 CANX ZSCAN5A DYNLT2 ERMARD TOMM20 CCDC137 BRIP1 PANK2 TUBGCP3 SRSF11 ANAPC15 NMT1 MSANTD4 LRRC49 DPH7 ZNF691 DNAJC11 NPRL2 CYB561D2 CLSPN SF3B5 MAGI3 NUMB
PPFIA4 NDUFB5 MRPL47 RPS20 SLC35B2 PSMD3 TSACC CCT3 RPL18A MRPL37 CYB5R5 KAT6A HGS ARL16 ZFYVE27 STX18 INTS7 DTL STK40 ZNF384 GPR180 PUM2 MRTFA ZNF774 VPS33A
SNRNP25 POLR3K PRR14 GTF3C3 ZC3H15 SAP30BP RECQL5 ABCB8 ARIH1 CALR3 C19orf44 RPLP0 C14orf119 ACIN1 PDE6D ZDHHC6 VTI1A MCM7 AP4M1 IFT27 GINS3 RPIA SUPT7L SLC4A1AP DHRS7
GSPT1 KLHL9 USP24 CYB5A ZFYVE21 XRCC3 C10orf88 POLE4 MORF4L1 THAP5 DNAJB9 PPP1R12B ZNF407 SPPL3 CDK4 USP30 CLN3 CEP164 PPP2R5A HIBADH GTF2IRD2B SLC38A12 SOCS5 NAT9 ATP5F1E
MORC2 C22orf39 UBP1 ALG10B CNOT3 ZNF775 CAPN15 TSLIG2 LMTK3 TARBP2 ETAA1 FRG1 USP14 PEX3 ADAT2 PDCD2 MAPKAPK5 DROSHA C5orf22 USP16 MRPS15 ASH2L EIF4A2 PGAP2 RPS19
BBS10 VIRMA ZNF773 ZMYM2 SSR3 THOC3 USF3 XRN2 PODXL2 PEMT YIPF4 ZNF628 ELOB ZNF805 SENP1 PFKM PSMC3IP TINF2 KMT5C DOLPP1 MYH10 RTRAF SLC24A1 INTS14 SAP30L
ZFP62 TMUB2 PPP1R15B GCFC2 FUBP3 TSN ISOC2 INTS1 AKAP10 JPT2 HACL1 BTD SCAI P4HB PIGC KRR1 CHLSN DUS1L LDAH TRMU MAGEF1 PANK1 PAXBP1 TRDMT1 IFRD1
MSMO1 PEF1 CELSR2 ZMYM5 CIZ1 RAMAC WASHC5 NSMCE2 CRBN ATG9A ANKZF1 CLPB RPS26 ZNF16 ZNF302 ZNF564 TLK2 TAOK2 TTC23 LRRC28 LUC7L WTAP WDPCP MDH1 CDC25C
RAD54L2 NME6 ATP5MC1 HIKESHI NUDCD1 ZFP64 NUP107 HERC3 PUSL1 ACAP3 GBF1 LENG1 TRA2B C19orf53 TTBK2 KIF22 CCDC61 OAZ3 MRPL9 FAM120B YPEL1 ZNF419 PDE4A TMEM242 LOC101927572
ALKBH6 AEBP2 COA7 TSPAN10 NPLOC4 NPL ZBTB3 CUTA NDUFS3 KBTBD4 EZH1 IFRD2 POU2F1 RAB40B CCZ1B FAM53C SLC25A10 WDR26 TSNAXIP1 RANBP10 ACTL6A TBC1D15 DNAH14 CPNE1 UFD1
NEMP1 CDC45 HMGCS1 DNAJA1 DDX11 APTX SIRT1 TRAFD1 ZNF783 NUDT5 CDC123 NAA25 DCP1A GATAD2B PHB1 ZBTB40 PDK2 SNRPC MAGOHB TIMMDC1 SLC71A1 ARL4A RPTOR PRPSAP1 PPIL1
UACA RAD50 RNF115 POLR3C GTPBP3 FOXK2 ARHGAP39 RWDD1 ANAPC5 MVK HMGB1 SCN11A HOOK1 MEX3D GNA12 URGCP DR1 RBM12 EPC1 GOLPH3L LOC112694756 SLC38A7 SMAD2 TUBD1 RPS6KB1
AGPAT1 COMMD8 MKLN1 SLX9 MANF INTS12 GSTCD NUP188 FAM50A DOLK ERRFI1 RBM27 GGA1 NOM1 CHCHD2 TBC1D10B OGFOD1 NUDT21 MYL11 NGDN MIS12 DERL2 RAB39A ANP32E CSRNP2
L2HGDH TSLIG3B DMAC2L GRN TBC1D30 PMF1-BGLAP PMF1 MXD1 SLC25A35 PLD3 C19orf47 PKIB VEZT FGD6 ARHGAP12 AFF4 ATP6V1H TNPO3 PTPN2 TEX14 RAD51C NOL8 CENPP ALG10 LRRFIP2
AATF PLPBP NRDC NAA60 SHLD2 GLUD1 SLC25A28 SORT1 PEX7 RBM48 PEX1 ZFR TMEM185B TMEM205 CCDC159 SLC25A46 EID1 UBE2T ZNF443 TXLNA SPTLC2 RNF32 HSP90B1 WDR48 RBM15
